# lateral ganglionic eminence

Organism: Homo sapiens
Source: Harmonizome dataset Allen Brain Atlas Prenatal Human Brain Tissue Gene Expression Profiles
Set type: tissue
Association: gene-tissue associations by differential expression of gene across tissues
Measurement: gene expression by microarray

A distinct elevation of a transient proliferating cell mass of the fetal subventricular zone; this mass contributes most of its cells to the striatum; however, neocortex, thalamus, septum and olfactory bulb neurons are also partly derived from the LGE (Uber Anatomy Ontology, UBERON_0004025)

High expression (1641):
KLHDC4 GABPB1 CCND2 C11orf96 AMBN MYBL2 SREBF1 GUCY1B2 SGO1 SMARCE1 RND3 VRK3 ZHX2 H2BC21 DDX39A SLC9A4 BUB3 UBE2S RCC2 FXYD3 MPPED2 LOC646903 DNAI1 CAPN6 NCOA5
GADD45G TPGS2 INCENP NRF1 CEP83-DT KIFC1 WNT7A TMEM131L ING1 DLX2 ELAVL1 HMGN2 PFN2 CDC20 FGD3 HMGB3P27 DHX9 H4C13 H1-10 SKA1 NUSAP1 ORC1 DLX5 ARHGAP19 GTSE1
ST8SIA5 PLK1 CENPF NEDD4L RRP7BP CHAMP1 CKAP2L TACC3 CDC45 ASF1B MAD2L2 UBE2C MDC1 NELFCD HASPIN TROAP KIF20A HMGB3P6 UBALD2 CHCHD2 BANP FBXO5 UBE2CP4 LAS1L HMGN2P15
TPX2 IDH2 CEP55 GPT2 KIF22 TOX3 TMEM123 MTCL1 ARHGEF1 PPP1R35 CCNE2 POLD1 CKB DPYSL3 HMGN2P46 HOMER3 GALP SNX1 CCNB1 H2AC4 GAS2L3 SPAG5 RAD54L CDCA3 NCAPD2
H3P6 PPP4C H3C2 NUDT1 SNRPB VAX1 HELT CNOT1 HROB GNAI2 MXD3 MCM2 HSPA2 H3C8 H3-3A NCAPH DPF2 MYO3A DLX6-AS1 SFXN5 GINS4 IPO5P1 CEMIP2 CLGN CEP83
PPP2R3B SACK1D KNSTRN RMI2 LOC390705 USP39 GTF3C1 AURKB CDCA8 RNASEH2B DCBLD2 GRWD1 SNRNP200 CKAP2 PTBP1 NFATC3 AKNAD1 KIF11 SMTN SLAIN1 UBE2I PKMYT1 RBM42 BIN3 POLA2
ARL4D AURKA ZNF143 SMC4 HAUS8 BUD13 H4C1 CDT1 LMNB1 DLX1 KHDRBS1 KIF2C C3orf85 CDC25B DCPS ANKHD1-EIF4EBP3 PRELID3B CHEK1 TK1 PDCL3 RTKN2 AMMECR1 C4orf50 HNRNPA0 SIVA1
VIT H3C3 RAD51 MKI67 TRMT5 H1-5 MOB3B SKA3 BIRC5 HSD17B10 HUNK H2AZ2 H1-2 TOP2A BEST3 INSM1 COL1A2 FUBP3 GSX2 CEP152 CREBBP NELFE CDK2 IGF2BP1 CDC25C
MIR1915HG DKC1 NUP98 H1-3 SPC25 LOC727803 DLX6 CREB1 ARHGEF39 RIMKLA PCNA RANBP1 HNRNPK H2AC20 MCM7 CDCA4 ZNF207 CDKN2C CPAP NBR2 MACROH2A1 ANAPC11 UBTD2 SUV39H1 DDB2
IPO9 SPC24 TSLIG3B CBL ASAP1 KIF4A BRIP1 ARHGEF19 LOC729088 DYNC1I2P1 POTEKP H1-1 PARPBP RBP1 WDR76 TDP1 ACTB MMRN1 LBR RGN CBX8 CENPE UQCRC1 LMNB2 RPP30
OAZ2 ASH2L LOC389842 PIMREG EXO1 STX10 ARL2BP LRRC8A CDC6 RACGAP1 IP6K1 CACNG6 CDK6 KIF23 DNAJB6 HMGB3P1 TYMS HGD BCL7C EZH2 STIL PCBD2 POTEM HSPA1B NDC80
HCRT CDKN2A CHD4 CHTOP PLK4 CERK STK39 FUS MCM10 FZD5 UNG EWSR1 TTLL4 SGO2 CENPM CBX2 KPNA2 APOBEC3B NUP205 KNL1 DTYMK POLR2J RBM14 CPSF3 H2AC13
RECQL4 LSM2 CDC14C UCKL1 TMPO PTTG1 PDP2 FXYD1 TUBGCP3 KIF15 TTK H2AC21 NBR1 GLCCI1 KCTD9P6 DENND6A JMJD6 EME1 ESCO2 CDC14B MGME1 PROSER1 LIX1L ATAD2 ZNF219
ELOA DTL CENPU KMT5A ARX SOX4 RAB3GAP1 H4C11 GLIPR2 ASCL1 PABPN1 MKS1 DHX15 CPSF1 HJURP TRAIP HMGB3 RPE65 SZRD1 TMSB15A HOOK3 CCNB2 CCDC71 GCDH MCM5
COG2 MFNG CEP131 KCNH7 DDIAS PPP1CA FANCD2 MCM3 ZBED10P GLI2 VEPH1 H2AZ1 ATPAF2 GINS2 ASPM HNRNPKP3 RBL1 PLXNB2 NKPD1 DNAJA1 LMAN2 XRCC6 SMARCD1 EFS TOP1MT
NRM ESPL1 CBX4 FBXO17 ELP5 KAT7 TLE1 CSTF2 LOC100130331 POLR2C TICRR RNASEH2A TTI2 ACTL6A H4C12 SNRPCP2 H3C4 NR1H2 PRPF19 KIAA0586 GAD2 HMGB3P24 PAPOLA UMAD1 CASP2
MIS18A AKR7A3 PSME1 SAPCD2 CDCA7 EMC4 NEIL3 ATOSA TSC22D2 NMU RNPEP CCNF LRR1 METTL25B HNRNPM MRPL23 FLNA PTTG3P CLIC4 PARP1 ARHGEF10L CHEK2P2 PATZ1 DLEU1 ARHGEF2
RALY ZNF397 ENAH C19orf48P UBIAD1 DET1 MAP3K14 ZNF48 PIM1 WWTR1 RBM15 TEAD2 CLCC1 FANCI CCDC40 CTTN NOP53 KIF18A WDR62 MCMBP CSTF2T PNRC1 DCAF7 H2BC3 DPYSL4
GPS2 MAGOH DHFR INTS9 HPS5 ELF2 E2F1 RLIMP3 MTFR2 SRSF7 ATL3 TRIM13 ZNF516 DIAPH1 DLGAP5 UBR7 NCAPD3 PTTG2 CA3 CAB39L SYCE2 SMC2 PYHIN1 PAIP2 RFC2
WDR33 KNTC1 EIF4E2 SNRPC CENPV RBM23 CENPH LRRC42 PSMC3IP SOX2-OT GPSM2 RNASE10 CNOT6 FUBP1 TRERF1 PRPF3 AGO2 ING3 DHX8 PLP2 HMMR PRDX2 PSMD11 HMGB2 TRMT112P6
LIN9 CHAF1B CHEK2 CDCA2 SFPQ MDK FDX1 RAD51AP1 ZNF22-AS1 UTP20 UBE3B SELENBP1 BUB1 TCF3 ACSF3 SSX2B E2F8 POLDIP3 DDX11 FGFBP2 RPS26 NOD1 NGLY1 PLIN5 NEK2
MTAP AS3MT MPST CEP43 DRC10 TALDO1 NUF2 CDC25A HEATR6 DYNC1I2 XPO7 CNOT4 ALYREF VEZF1 LIG1 PPP4R1 SEC24C AKR7L RAB8A DEPDC1B TRIM59 BRCA1 HSD17B14 TONSL INTS8
PCDHB8 CKS2 ERCC6L SOX2 NUP214 ELP2 TSHZ1 ARAP3 MSH5 SZT2 TPM4 CPN2 P2RX1 SOX1 MTHFD1 TUBA1C RRM1 ACSM3 PHF21B H1-0 HNRNPUL1 PCDHB5 CD247 TGFB1I1 NUP85
WRAP53 H2AX XKR7 UNQ6494 MORC2 UBE2R2 TOPBP1 MTG1 ZNF367 MCM8 HIF1AN RAD18 ECHDC2 CHAF1A REEP4 C21orf58 TPM2 SHKBP1 PEF1 EXOSC10 EP300 LRGUK DDX18 MOCOS DEPDC1
NOSIP NUDT5 FBLN5 PLEKHG3 MYT1 GPD1 SPG11 NECTIN2 NDE1 CKS1B CDH2 SLC13A2 LOC441722 ARHGEF7 AKT2 BRMS1 RNF122 CRNKL1 RPS7 ARHGAP17 SRRT POU3F4 RBMX SLC35H1 DNMT1
PABIR2 ETS1 GPC1 PHYHD1 MAT2A THOC2 CCDC28A MCM6 VPS35 AQR RIPK1 MMS22L C1orf35 FMNL3 H2AC16 CAPZB PRC1 DHX38 NUP153 MELK PPIE PTPN21 SGK3 SMU1 PPIH
CCDC88A SLC38A2 CCDC15 CCDC8 SUPT20H TARDBP IGFLR1 PRPF31 CENPN HAUS4 PLD2 H2AB2 TTF2 CENPI SLC2A4 MRPL9 MSN CDK5RAP2 AURKAIP1 NCBP1 POGLUT3 PBRM1 TMCO4 LOC391334 SNRNP35
MYO1B RBM12B FAM111B RBBP9 DNTTIP1 MAD2L1 POC1A PPP1R36 INTS11 MKRN3 OIP5 CPXM1 ALKBH3 POLH DHX16 APOBEC3C CRB2 CENPC GAR1 RUMY4 CHIC2 LCN2 HNRNPA1 COPZ1 CCS
MVB12A SNF8 SIX3 WWC3 MXI1 XRCC2 HAT1 SAC3D1 H1-4 RBM22 ZFP62 KIF14 H4C8 SLC25A5 CMPK2 PPM1D SPECC1L RECK PBK SMC1A PSMB2 PHC2 UCP2 ANP32E DSN1
CENPA GNB1 PUF60 AP5Z1 EIF1 SNTA1 HMG20B NOLC1 CD82 NEMP1 PHF19 PHACTR4 GSE1 SP8 ARL6IP4 TRA2B EEF1D COX14 GNL1 ZNF772 CASP1 GMCL1 JPT2 UBE2T H3C6
RNFT2 TUBB4B ASXL1 H2BC11 SEPTIN10 MAF1 SRSF9 AGFG2 RASD1 KIAA1328 RFC5 CYP27A1 RHOA NONO LINC01120 COQ8B FLNC MCM4 DESI2 SFR1 H4C14 NTMT2 NFYC BTG1 APBB2
H2BC15 H4C9 TIMELESS MSI2 FADS1 NOTCH1 PRR11 TMEM218 MED4 MYBL1 DCLRE1C KXD1 PF4 KDM7A LOC653513 VGLL4 BLM PHGDH CDKN3 MED16 CAD ABCD4 CARD16 FZD2 BCAN
SHCBP1 HDLBP PLPBP BCOR ALG13 IFIH1 NUP107 DNAJB1 LOC100133131 SMARCA5 CFAP45 MND1 IFI44 CKS1BP6 CFAP73 IMPA2 CNTROB SIN3A UPF3A DIAPH3 PLAGL2 PSMC3 POLQ CEACAM7 HNRNPD
RHPN1-AS1 MYD88 FKBPL NUTF2 DNAAF5 H4C6 U2AF1 MGARP CCNA2 FOLR1 LINC01560 TMEM39B FEN1 FANCA HMGB3P30 CHCHD3 LYAR SPEN-AS1 NOTCH4 FGFBP3 CASQ1 LPCAT3 ATAD5 EXOSC8 NASP
KIF20B STOML2 AIFM3 KBTBD12 ELP4 GPC6 MUTYH CFAP20 SALL1 BUB1B THTPA MCL1 TP53I13 CARD17P YTHDF1 LMNA CNPY4 HYDIN SLFN11 DLEU2 H3-3B TXNRD2 ZIK1 CPNE1 PCBP2
RDX PCDHGA5 STK38 MSRB1 CSNK2B PIAS4 ZWINT FOXM1 NIT1 ARL6IP6 MRM2 CNTRL WDHD1 PSRC1 DNA2 LOC390282 ORC6 EPHX2 SNRPA ZNF234 CCN1 MRPL22 IFT56 CDK17 IKBIP
PRIM1 CWF19L1 APOL4 MAPT-AS1 IVD GINS3 G3BP1 HDAC3 EVC2 KDM1A RBM39 LOC649330 LOC440311 EFEMP2 SSNA1 PRDM16-DT CEP192 MAP4K4 TGIF2 FDXR PLEKHO1 ANXA2P1 ECI1 CLRN1 TBC1D5
GNRHR2 HES6 OSGEP YIF1A SFRP4 DHODH EHMT2 H3C10 DDR1 PCNX1 ALDH7A1 DBF4 H2BC18 SYNCRIP HNRNPAB XPC TUT4 NUP210 CIP2A DBN1 NUBP1 EIF1P3 CHD6 MED1 RIBC2
LIN52 KCTD9 OGG1 LOC730101 AAMP CNTFR CEACAM22P ZC3H12C ABCA1 SAP30L PABIR3 COL9A1 RBM28 ITPRIPL1 KIFBP ZNF511 MED6 CERS2 DNMT3A PCDHGA3 PCLAF SEPSECS PTH2R MXRA8 CPT2
THAP11 CXorf38 PSMB6 LSM14A ACTMAP PLEKHO2 CDO1 LIPG MRPL42 HDAC1 ITK HADH SHMT1 SKP2 ALG14 RPA3 MED14 GPX3 PCCB TC2N BRD1 RARRES2 DRC8 H2AC17 H3C15
HSPB1 UHRF1 DYNC2I2 SALL3 HAUS7 GSTA1 PDLIM7 PMAIP1 CDK1 ZNF524 FBXW8 BMF ANXA1 HNRNPA1L2 DHRS3 SNX17 DAGLB RAD54B PAICS KDM5A STRIP2 FICD PLEKHH3 SART1 RPGR
PRIM2 ABT1 EMG1 ZNF20 ZSCAN29 DCXR MAN2B1 HDGF SGF29 ZNF662 CDCA5 E2F2 RRP7A ING5 RPL7A NXN CITED2 SCRT1 CGGBP1 SCAND1 TEX29 COL5A1 LGALS1 MTNAP1 RDM1
PID1 CLIC1 EFNB1 NXT1 HMCES BRCA2 NMNAT3 EIF3F CASP6 CYB5R5 CFAP43 CHCHD2P6 LSM7 CHST14 LIMD1 NIPBL C18orf54 SSH2 SPMIP6 SFMBT1 COMMD4 PPWD1 MORC4 GABARAP LOC727820
FOLR3 TMSB15B GALM TBL1Y GSDMD THOC6 SEMA5A RTTN METTL16 CTNNA1 DNMT3B MASTL RFC4 CYP4F11 IMMP2L OPLAH AKR7A2 RPA1 B9D2 CLK3 TBL3 TULP3 TRMO GSTZ1 TOP3A
APOBEC3F MAML1 ASRGL1 NVL HNRNPH3 POLA1 GCN1 DENND4C NME6 MNS1 PDPN MTARC1 HMGN1 TACO1 NEDD1 MPHOSPH9 SNAPIN PACSIN3 GMEB2 HILPDA TYK2 NDUFA7 CCDC9 TEX19 EIF3G
MYPN RTF2 ZGRF1 CHMP1B TEDC2 NAXE BKGD CIAO2B DIP2B FAM111A AKAP8 UBR2 RB1 ATAD3B POLR2J4 ZFAT ACVR2B RPN2 ZNF438 CHCT1 LOC100418883 DEK PIH1D1 PPP2R5C IGF1R
LOC440181 SSRP1 TAX1BP3 EIF4A3 CFAP77 ZNF717 BMP6 RRM2 P3H1 POPDC1 BAK1 TRIP13 PDZRN3 SH3BP4 ACTG1P4 C1orf56 HAUS5 FIRRM DOCK11 MYCBP AP3M1 TEKT1 NCAPG2 H3C7 ACTG1
TCHP ZSWIM4 MORN1 RUFY1 HIRIP3 MSH2 SYNRG HNRNPA1P12 PIP5K1A DDX27 GEN1 WDR4 CENPL DDX47 SEPHS1P4 MIS18BP1 MIS12 CHTF18 H3C1 RUVBL2 RGS22 C7orf57 TAS2R14 FOXN3 FEZF1
SNRPA1 DPPA4 CIB1 RYK RBBP8 RPA2 CENPK TFDP2 FAM76B GPN1 WEE1 MIR9-2HG CWC25 GSTA5 PRKD1 HYI UBE2L6 CNOT12 GEMIN4 ZFP36L2 EFHC2 APOBEC3D IQGAP3 ACER2 GMNN
NUMA1 UBXN7 TBL2 ZCCHC8 H2AC11 SRP68 CCDC89 PGGT1B H4C7 CDK4 CCDC34 RPS6KB2 TET1 RBM10 HNRNPR ABCG1 TEDC1 SMO SPRTN SLC35F1 DYNLT5 LITAF TIMP1 PKN2 ZBED3
ABHD15 PDGFD C3orf49 AK2 PAFAH1B2 MBD2 BAZ1A NNAT KYAT3 ITGB3BP ZNF426 LSM5 STBD1 SCRN2 TAF15 UNC5CL ADSL SAXO4 APAF1 MBNL3 RNASEH2C CHMP4A SLX1A SAP30 GTF3C2
DNAJC1 APOM LIX1 WDR18 CS LSM3 SLC39A1 EMSY SKIL SRSF4 STYXL1 ADAMTS5 FOXJ1 UFSP2 ANLN PPP4R2 LRRC19 SP3 TMEM87A OR2A20P ATG4D DHFR2 TSPAN31 NKG7 SOX11
EHMT1 TXNDC12 RPN1 ARMC3 TET2 NCAPH2 H2BC9 ILF3 USP28 SLC25A35 MFAP2 VPS26C MID1IP1 NAT9 RBBP4 PCDHGB4 PLS3 FHAD1 KLF12 HNRNPA2B1 HS1BP3 TLK2 PIGG PLIN3 LOC441268
HNRNPA1P33 RNF130 CCDC142 NLK TBL1X FBXO21 IFIT3 SPG7 LRP5 ZBTB20 MRPL47 CD5L CBLL1 IRF7 CEP76 ELL3 DNAH9 CCNT2 DVL3 FMO4 BARD1 H3C11 SLC20A1 BRWD3 H2BC17
SRSF6 DUT SKIC2 CNIH4 USP1 SPR FOXRED1 SNRPG FUNDC1 THOC3 DAZAP1 PLAC9 NUDT21 MAK DMAC2 PPP1R13L HOMEZ MRPL14 GPKOW CENPW H2AB1 PLEKHA8 TRMT112 MSH6 C22orf15
LUC7L2 H2BC4 PRKD2 FBXL12 MIR924HG ARID1A HELLS INO80C ADAM15 HIP1 CORO1C SLC38A10 CARM1 TPD52L2 RECQL5 HMGB1P16 RWDD3 NUP35 SP9 RBM12 ZNF24 H2AC15 AAAS LHX6 DHDDS
GANAB ZNF221 NUP210L RAD54L2 ARSB RBM4 NUP37 INIP LCOR NUP160 ADGRV1 PHF21A CTNNAL1 CBY1 SMG9 HERC5 HMSD EEF1DP3 LRRC23 LOX MRPL51 SETD5 DECR1 RBM4B STK33
MBD6 BMP7 H3C13 TRIM64B ARAP2 MYCNOS CEP41 FBLN1 H2AC6 RNF26 PDCL PDE4DIP PLEKHH2 RGP1 H4C4 RTL8A LZTFL1 DDX60 SPDL1 DAZAP2 SFRP1 HEXA CAPG PMFBP1 CD276
HNRNPA1P35 BTN1A1 SLCO1C1 INHBB ASAP1-IT1 ITFG2 BORA LRRC57 SFXN1 CCDC159 DUS3L IL33 PTPN6 EFNA4 PRPF8 YJU2 SLC43A3 PHYKPL MOB1B HNRNPL OSER1 DHRS4L1 PAFAH2 FAM182A CEP350
OR52B4 PXDC1 CFAP126 EHF PYROXD2 SRSF1 NUP62CL PMF1 IGF2BP3 FGFR2 METAP1D DNPH1 CDK12 SFXN2 MEPCE TEX9 MRPS16 NKAIN4 DRC1 EIF2D POFUT3 CEP85 LOC729915 WASF2 PHRF1
H2BC5 ERLIN2 MFAP1 CPQ H2AC12 INTS14 GOLIM4 SEC13 NOP9 USP30 EMC3-AS1 EEF1AKMT1 SLC32A1 KATNA1 FANCG CHKB MAT2B CEP70 GPC4 DRG2 POLR1H APEX1 SERP1 H2AC8 ILKAP
CLEC4D TSSK6 PAQR4 POU3F3 PCDHB15 ZNRD2 CKAP5 PCDHB11 TRIOBP RCC1 ABCC3 CXCR4 H2BC8 QPRT TOB2P1 RHOC MEX3A FRAT1 GLRX5 MKRN2 CMKLR2 TAF12 CENPQ EIF2AK3 AFDN
GNPDA1 USF3 DNAAF6 CLP1 ANXA2 HNRNPC CHCHD5 HAPSTR1 TRIM56 CCDC174 TIPIN RIBC1 RNF115 HMGB1P1 GAL3ST2 NR2E1 RHOT2 SF3A1 GMPPB SFRP2 NEXN RAE1 OGA PRKAA1 PFN4
CYLC1 CTNNBL1 UBR1 SEPTIN2 TP53TG1 USP41P DNALI1 TRMT44 CREB3L4 MRPL45P2 SPAG6 SNAP29 UNK PARP11 CCDC190 PTK2 RPS11 RNU12-2P RNA28S5 SPOUT1 ST8SIA4 SARNP NAGA CTAGE4 MACROH2A2
ZNF747 AKT1 ASAP3 EYA4 ZNF384 PPP6C TIAM2 ZDHHC5 CCDC17 PCOTH KRT10-AS1 MTMR14 PRPF40A WLS BMP2K MRE11 ZFYVE16 ANKHD1 RSBN1 SLC1A5 ISL1 EMP2 ATAD3A LOC644422 ANG
RAB9BP1 PCNP JUND OTUB1 SRPK3 TGIF1 PALLD SF3B1 TFIP11 ARID2 SASS6 RSPH14 ARHGEF40 NIPAL4 SPTSSB S1PR3
